# Amodiaquine

Organism: Homo sapiens
Source: Harmonizome dataset CTD Gene-Chemical Interactions
Set type: chemical
Association: gene-chemical associations by manual literature curation
Measurement: association by literature curation

Genes (14):
CCND1 CDKN1A CTSB CTSD CTSL CYP1A1 CYP1A2 CYP2C19 CYP2C8 CYP2C9 E2F1 MPO RB1 TP53

Link: http://ctdbase.org/detail.go?type=chem&acc=D000655
